ERC2 (Homo sapiens): relations recorded in curated interaction databases

ERC2 interacts with BSN (BioGRID) [PMID 14734538]; DGUOK (IntAct/BioGRID) [PMID 26186194, 28514442]; ERC1 (BioGRID) [PMID 22939629]; ERGIC2 (BioGRID) [PMID 34079125]; FZR1 (BioGRID) [PMID 33306668]; GIT1 (BioGRID) [PMID 12923177]; GRIP2 (BioGRID) [PMID 12923177]; IQCB1 (IntAct/BioGRID) [PMID 21565611]; KRT38 (BioGRID) [PMID 33961781]; LNX1 (BioGRID) [PMID 29121065]; LSP1 (BioGRID) [PMID 15090600]; MYB (IntAct/BioGRID) [PMID 20195357]; NRIP1 (IntAct) [PMID 35914814]; OBSL1 (BioGRID) [PMID 31343991]; OCRL (IntAct) [PMID 25107275]; PCLO (BioGRID) [PMID 14734538]; PML (BioGRID) [PMID 34795231]; PPFIA1 (BIND/BioGRID) [PMID 12923177]; PPFIA2 (BIND/BioGRID) [PMID 12923177]; PPFIA3 (BIND/BioGRID) [PMID 12923177]; PPFIA4 (BIND/BioGRID) [PMID 12923177]; RIMS1 (BioGRID) [PMID 12163476, 14734538]; RNF4 (BioGRID) [PMID 29180619]; SDCCAG8 (IntAct) [PMID 27224062]; UBC (IntAct) [PMID 26496610].
ERC2 interacts with UBE3A (BioGRID) [PMID 29426014]; UNC13A (BioGRID) [PMID 14734538]; YWHAE (IntAct/BioGRID) [PMID 30021884].